BIOCARTA_EPONFKB_PATHWAY
Homo sapiens, MSigDB C2, Enrichment Map gene sets

Genes (8):
CDKN1A, EPO, EPOR, GRIN1, HIF1A, NFKB1, NFKBIA, RELA
